TRAFD1 (TRAF-type zinc finger domain containing 1)
Homo sapiens, ChEA3 tissue library, all tissues

Content: genes co-expressed with the factor in samples of this tissue

Co-expressed genes (300):
TAP1, OAS2, MX1, MX2, EPSTI1, OAS1, DHX58, LILRB2, GBP2, OAS3, IFIT3, LYN, HCK, APOL3, RNF19B, GBP1, TLR8, IL10RA, NCF1, CMPK2, PRKCD, NCF2, SECTM1, IRF7, LILRB3,
HELZ2, TRIM25, CSF2RB, STAT1, HLA-B, IFIT2, LILRA3, PARP12, TNFRSF1B, HLA-A, RSAD2, NOD2, CD274, PILRA, APOBEC3A, ELF4, CD80, LCP1, IRF1, MYO1G, LITAF, CCR5, GMIP, TRAF1, GBP5,
CXCL11, NFKB2, PARP10, LGALS9, NCF1B, SLAMF7, TRIM21, TNFAIP2, CMTR1, NCF1C, SMAP2, THEMIS2, TNIP1, VASP, HCLS1, HLA-E, WAS, IDO1, PIK3R5, NADK, SHKBP1, CD40, LAP3, TYMP, STX11,
LSP1, IFIH1, AOAH, FGD3, ARHGAP30, IFI35, PTAFR, LILRB1, XXBAC-BPG246D15.9, ADAM8, PTPN6, CD53, PPP1R18, OSCAR, CASP5, IRF9, CSK, PARP14, CCR1, APOBR, TRIM22, CORO1A, FERMT3, NINJ1, GPSM3,
CCR7, TLR2, ZDHHC18, GRB2, FPR1, FMNL1, SQOR, MOB3A, WIPF1, CYTH1, CYTH4, PIK3CD, ITGAX, EHD1, UNC93B1, HLA-C, FGR, OASL, ARRB2, STXBP2, SPI1, ARAP1, MOB3C, LAPTM5, SOCS1,
SIGLEC5, AQP9, VSIR, LILRA6, CTSS, AP5B1, HERC6, IFI44, SELPLG, LAMP3, SBNO2, EVI2B, BCL3, MYO1F, MYD88, NFAM1, RHOG, MSRB1, ADAR, TNFSF10, ADGRE5, HAPLN3, DDX60L, XPO6, SLC15A3,
ISG20, RASSF5, JAML, CXCR1, ADORA2A, OGFR, GLT1D1, FPR2, PLEK, CLEC4E, SIGLEC1, LCP2, CXCL9, ELL, RPS6KA1, BATF2, NLRC5, STAT5A, IRF5, CEACAM3, TCIRG1, PLEKHO1, SIGLEC9, GBP4, N4BP1,
TFEB, RELB, TMEM140, RAB35, PIK3AP1, CDC42SE1, CXCL10, MMP25, ABTB1, MPEG1, IRF2, PLEKHO2, UNC119, FCGR1BP, PML, SIRPB1, TNFRSF10C, LRRC25, ACOD1, ARHGAP45, ALOX5, DOK3, SH3BP1, R3HDM4, TNFRSF14,
DTX3L, ARHGAP27, P2RY13, STK40, CFP, LIMK2, PPM1M, ZNFX1, EFHD2, STAT6, ADPRH, ICAM3, ABTB2, NFKBIE, SAMD9, WARS1, ADGRG3, SLAMF1, NCF4, UBE2L6, ACSL1, NBEAL2, GPR132, MSC, SEMA4A,
ARHGAP9, IFNGR2, CAPZB, NAGK, TRANK1, NEURL3, AC018755.18, COTL1, CYBC1, FFAR2, VNN2, CXCR2, IL27, CCR3, MXD1, LILRB4, MNDA, PREX1, TLR4, ISY1-RAB43, SAMD9L, RNF149, NFKB1, SLC43A2, ADGRE1,
TSPAN33, RAB8B, BTN3A3, HK3, KIAA0040, IFNB1, FCGR3B, DOCK2, DUSP5, ZC3H12A, LILRA5, IL1RN, FGL2, DPEP2, UNC13D, OAZ1, RASAL3, ARHGAP25, AC013264.1, USP18, FRAT1, PARP9, RASSF2, PTPN1, BTK,
SIGLEC14, IL15RA, TGFB1, IL17RA, PTPRC, RUNX3, EHBP1L1, CYBB, ADCY7, ARPC1B, GNAI2, ANKRD22, RIN3, C3AR1, MAPKAPK2, RNF213, PSTPIP2, PTK2B, ABCA7, FCGR3A, CD48, MYO9B, NLRC4, PSAP, ADGRE2
